snRNA methyltransferase activity
Macaca mulatta, Gene Ontology annotations

Catalysis of the transfer of a methyl group from a donor to a nucleoside residue in an snRNA molecule.

Identifier: GO:0106346
Parent terms: is a RNA methyltransferase activity
Child terms with annotated genes: U6 snRNA (adenine(43)-N6)-methyltransferase activity (1); U6 snRNA (guanine-N(2))-methyltransferase activity (1)
Aspect: molecular function
Evidence codes: IEA electronic annotation

Genes annotated directly (1):
- THUMPD2 (THUMP domain containing 2): enables, IEA

Further genes annotated to more specific terms (1):
- METTL16 (methyltransferase 16, RNA N6-adenosine)
